microRNA: mmu-miR-3066-5p
Species: Mus musculus
Database: DIANA-TarBase v9

Targets supported by HITS-CLIP (6):
Calm2, Dgkd, H1f0, Itgb4, Ppp1r15b, Tln1

Targets supported by qCLASH (1):
- Tmem120a (transmembrane protein 120A)
